GO term: negative regulation of filamentous growth of a population of unicellular organisms in response to neutral pH
Species: Candida albicans SC5314
Database: Gene Ontology annotations
Description: Any process that stops, prevents or reduces the frequency, rate or extent of filamentous growth of a population of unicellular organisms in response to neutral pH.
Identifier: GO:1900441
Synonyms: down regulation of filamentous growth of a population of unicellular organisms in response to neutral pH; down-regulation of filamentous growth of a population of unicellular organisms in response to neutral pH; downregulation of filamentous growth of a population of unicellular organisms in response to neutral pH
Parent terms: is a regulation of filamentous growth of a population of unicellular organisms in response to neutral pH; is a negative regulation of filamentous growth of a population of unicellular organisms in response to pH
Regulates: negatively regulates filamentous growth of a population of unicellular organisms in response to neutral pH
Aspect: biological process
Evidence codes: IMP mutant phenotype

Genes annotated directly (1):
- HAP5 (Hap5p): acts upstream of or within, IMP PMID:16215174
